# GO0008631 induction of apoptosis by oxidative stress

Organism: Mus musculus
Source: miEAA, miRWalk GO mature

microRNAs (7):
- mmu-miR-301b-3p
- mmu-miR-375-3p
- mmu-miR-17-5p
- mmu-miR-340-5p
- mmu-miR-503-5p
- mmu-miR-30e-5p
- mmu-miR-181b-5p
